Set: PMC7544743 F1
Species: Homo sapiens
Database: Enrichr library PFOCR Pathways 2023
Study: PMC7544743
Set type: genes read from a pathway figure of a published paper
Resource: https://pfocr.wikipathways.org/

Genes (16):
- BTK (Bruton tyrosine kinase)
- IRAK1 (interleukin 1 receptor associated kinase 1)
- IRAK2 (interleukin 1 receptor associated kinase 2)
- IRAK4 (interleukin 1 receptor associated kinase 4)
- LTA (lymphotoxin alpha)
- MAL (mal, T cell differentiation protein (MAL blood group))
- MKKS (MKKS centrosomal shuttling protein)
- MYD88 (MYD88 innate immune signal transduction adaptor)
- PLP2 (proteolipid protein 2)
- SOCS1 (suppressor of cytokine signaling 1)
- SOCS2 (suppressor of cytokine signaling 2)
- TAB1 (TGF-beta activated kinase 1 (MAP3K7) binding protein 1)
- TAB3 (TGF-beta activated kinase 1 (MAP3K7) binding protein 3)
- TLR2 (toll like receptor 2)
- TLR9 (toll like receptor 9)
- TRAF6 (TNF receptor associated factor 6)
